# MYLK (myosin light chain kinase)

Organism: Homo sapiens
Source: KEA3, mentha library
Content: binding partners from mentha

Interacting proteins (20):
- ALK (ALK receptor tyrosine kinase)
- ANLN (anillin, actin binding protein)
- APPBP2 (amyloid beta precursor protein binding protein 2)
- CAMK2D (calcium/calmodulin dependent protein kinase II delta)
- CTTN (cortactin)
- GOPC (golgi associated PDZ and coiled-coil motif containing)
- GRB2 (growth factor receptor bound protein 2)
- HSPB1 (heat shock protein family B (small) member 1)
- JUN (Jun proto-oncogene, AP-1 transcription factor subunit)
- MLC1 (modulator of VRAC current 1)
- MYH9 (myosin heavy chain 9)
- MYL12A (myosin light chain 12A)
- MYO19 (myosin XIX)
- NCK1 (NCK adaptor protein 1)
- PAK1 (p21 (RAC1) activated kinase 1)
- PIK3R1 (phosphoinositide-3-kinase regulatory subunit 1)
- PPP1CB (protein phosphatase 1 catalytic subunit beta)
- PRKG2 (protein kinase cGMP-dependent 2)
- SRC (SRC proto-oncogene, non-receptor tyrosine kinase)
- TP53 (tumor protein p53)
